Organism: Homo sapiens
Source: KEA3, prePPI library
Content: binding partners predicted by PrePPI

Interacting proteins (55):
CAMK2B, CACNA1B, NHERF4, SMAD3, CACNA1H, HTR1D, CDK1, KCNQ2, TRPM3, TRPV5, TRPV3, CHRNA4, VDR, GUCY2C, CACNA1I, MCOLN1, CACNA1G, CATSPER4, RYR3, TRPM7, CHRNB2, FFAR1, NR4A2, CHRNA10, TPCN1,
ATM, LPAR3, CHUK, PKD1, MYH10, NOS1, CACNA1C, SNCA, CACNA1E, MAPK1, CACNA1S, FYN, LCK, MYH14, CACNA1F, IKBKB, CLTC, MYH9, TRPA1, GSK3B, BCL2, TGFBR1, PLCG2, YWHAZ, CACNA1A,
CTNNB1, TRPC3, RARA, PRKCA, CACNA1D

Kinase: TRPM6 (transient receptor potential cation channel subfamily M member 6)
